Organism: Saccharomyces cerevisiae
Source: YeastEnrichr library GO Biological Process 2018
Set type: genes annotated to a Gene Ontology biological process

Genes (33):
- PRE9 (proteasome core particle subunit alpha 3)
- LAP2 (bifunctional aminopeptidase/epoxide hydrolase)
- SKP2 (putative SCF ubiquitin ligase complex subunit SKP2)
- PRE2 (proteasome core particle subunit beta 5)
- NMA111 (Nma111p)
- PUP2 (proteasome core particle subunit alpha 5)
- SNA3 (Sna3p)
- PRE5 (proteasome core particle subunit alpha 6)
- PUP1 (proteasome core particle subunit beta 2)
- PRE4 (proteasome core particle subunit beta 7)
- SCL1 (proteasome core particle subunit alpha 1)
- YSP3 (putative subtilisin-like protease YSP3)
- CIC1 (Cic1p)
- SKI7 (Ski7p)
- SNA2 (Sna2p)
- HSL1 (protein kinase HSL1)
- PRE6 (proteasome core particle subunit alpha 4)
- ASK10 (Ask10p)
- PRE1 (proteasome core particle subunit beta 4)
- SUE1 (Sue1p)
- PRE7 (proteasome core particle subunit beta 6)
- NTA1 (amidase)
- PNG1 (peptide-N4-(N-acetyl-beta-glucosaminyl)asparagine amidase)
- MOT2 (CCR4-NOT core ubiquitin-protein ligase subunit MOT2)
- MCK1 (serine/threonine/tyrosine protein kinase MCK1)
- PUP3 (proteasome core particle subunit beta 3)
- PRE10 (proteasome core particle subunit alpha 7)
- PRE3 (proteasome core particle subunit beta 1)
- CDC28 (cyclin-dependent serine/threonine-protein kinase CDC28)
- PRE8 (proteasome core particle subunit alpha 2)
- RKR1 (ubiquitin-protein ligase RKR1)
- MCX1 (Mcx1p)
- HSL7 (protein arginine N-methyltransferase)

Gene set: protein catabolic process (GO:0030163)
